Phenotype: Yellow/white macular lesion
Species: Homo sapiens
Database: Human Phenotype Ontology gene annotations
Description: A type of white and/or yellow lesion located anywhere within the macula. These lesions can be flat or raised and can vary in size from very small to bigger.
Identifier: HP:0030500
Synonyms: Yellow/white lesion of the macula
Parent terms: is a Abnormal macular morphology; is a Yellow/white retinal lesion
Child terms with annotated genes: Vitelliform macular lesion (4); Macular flecks (1); Macular drusen (8); Macular crystals (2); Macular dots (5)

Genes with this phenotype in their diseases (10):
- ABCA4 (ATP binding cassette subfamily A member 4): Stargardt disease (ORPHA:827, frequent)
- CFH (complement factor H): Autosomal dominant drusen (ORPHA:75376, obligate)
- CFI (complement factor I): Autosomal dominant drusen (ORPHA:75376, obligate)
- CLN3 (CLN3 lysosomal/endosomal transmembrane protein, battenin): retinitis pigmentosa 101 (OMIM:621548, 3/3)
- CNGB3 (cyclic nucleotide gated channel subunit beta 3): Stargardt disease (ORPHA:827, frequent)
- EFEMP1 (EGF-like fibulin extracellular matrix protein 1): Autosomal dominant drusen (ORPHA:75376, obligate)
- ELOVL4 (ELOVL fatty acid elongase 4): Stargardt disease (ORPHA:827, frequent)
- PROM1 (prominin 1): Stargardt disease (ORPHA:827, frequent)
- PRPH2 (peripherin 2): Stargardt disease (ORPHA:827, frequent)
- TIMP3 (TIMP metallopeptidase inhibitor 3): Sorsby fundus dystrophy (ORPHA:59181, very frequent)

Further genes annotated to more specific terms (13):
- ALDH3A2 (aldehyde dehydrogenase 3 family member A2)
- APOE (apolipoprotein E)
- BEST1 (bestrophin 1)
- CFHR1 (complement factor H related 1)
- CFHR3 (complement factor H related 3)
- CYP27A1 (cytochrome P450 family 27 subfamily A member 1)
- HGSNAT (heparan-alpha-glucosaminide N-acetyltransferase)
- HMCN1 (hemicentin 1)
- IMPG1 (interphotoreceptor matrix proteoglycan 1)
- IMPG2 (interphotoreceptor matrix proteoglycan 2)
- PDGFRB (platelet derived growth factor receptor beta)
- SACS (sacsin molecular chaperone)
- UNC119 (unc-119 lipid binding chaperone)
